PFOCR Pathway Figure Associations 2024
Organism: Homo sapiens
Source: Harmonizome
Sets of genes/proteins extracted from pathway figures in research publications using optical character recognition, updated for 2024

ATM, BRCA1, PDK1, PTEN (PMC138693__F2; Phosphoinositide 3-kinase (PI3K) signalling and cancer (Pathway Figure Optical Character Recognition, ))
DUOX1, EGFR, MUC5AC, SP1, TGFA (PMC2219551__F7; Signaling Pathway Involved in Neutrophil Elastase-Stimulated MUC1 Transcription (Pathway Figure Optical Character Recognition, ))
RDH11, RDH5, RPE (PMC1351245__F1; Delayed Dark Adaptation in 11-cis-Retinol Dehydrogenase-deficient Mice (Pathway Figure Optical Character Recognition, ))
CCN1, CDH2, KLF4, NANOG (PMC10418941__F2; Molecular crosslinks produced by the interaction of the HSCs and LSCs (Pathway Figure Optical Character Recognition, ))
MTOR, PDK1, RHEB, TSC1, ULK1 (PMC10286592__F3; Alteration of mTOR signalling pathway post TBI (Pathway Figure Optical Character Recognition, ))
CAT, CD2, SRI, SRP19, SRP54 (PMC17314__F1; An integrated view of the biology of Halobacterium NRC-1 (Pathway Figure Optical Character Recognition, ))
CDH1, LATS1, MST1 (PMC2946555__F2; Merlin, a "Magic" Linker Between the Extracellular Cues and Intracellular Signaling Pathways that Regulate Cell Motility, Proliferation, and Survival. (Pathway Figure Optical Character Recognition, ))
BAX, CCND1, MMP2, STAT3 (PMC10385528__F3; Anticancer mode of action of melittin on the essential molecular targets in different carcinomas (Pathway Figure Optical Character Recognition, ))
PDPK1, PTEN, RHEB, TSC1, TSC2 (PMC11121230__F2; SHIP1 and SHIP2 in the PI3K/AKT signaling pathway (created with BioRender (Pathway Figure Optical Character Recognition, ))
PTH, TRPV5, VDR (PMC2151350__F2; Model for renal pathology in Dent's disease (due to a loss of ClC-5) The small peptide PTH (parathyroid hormone) and various forms of vitamin D (VitD; bound to their binding protein) pass the glomerular filter into the early proximal tubule (A) (Pathway Figure Optical Character Recognition, ))
ATR, MLH1, MSH2, MSH6, PMS2, SMUG1 (PMC2649968__F4; Participation of DNA repair in the response to 5-fluorouracil (Pathway Figure Optical Character Recognition, ))
SMAD3 (PMC139432__F1; Transforming growth factor (TGF)Beta-induced growth inhibition (Pathway Figure Optical Character Recognition, ))
CYP17A1, CYP19A1, CYP51A1, POR (PMC3124345__F2; Schematic representation of the possible mechanisms leading to ovarian cysts in female patients with ORD (Pathway Figure Optical Character Recognition, ))
MYD88, PDC, TLR7, TLR9 (PMC2224366__F9; Innate immune modulation of CTL response to LCMV through MyD88 signaling (Pathway Figure Optical Character Recognition, ))
CTNNB1, DAAM1, LEF1, RHO (PMC2634257__F1; Simplified schemes of the three Wnt signaling cascades (Pathway Figure Optical Character Recognition, ))
IGFBP3, IL6, IRS1, NQO1, TNF (PMC10979123__F7; Schematic diagram illustrates the multifaceted role of the redox-sensitive GSK3B in podocyte injury upon type 2 diabetic insult and the protective effect of targeting GSK3B (Pathway Figure Optical Character Recognition, ))
AHR, ARNT, HIF1A, KEAP1, MAF (PMC2811067__F2; Some of the stress response transcription factor pathways with homologs in N (Pathway Figure Optical Character Recognition, ))
CLEC14A, MMRN2, SERPINE1 (PMC10750205__F2; Endosialin in Cancer: Expression Patterns, Mechanistic Insights, and Therapeutic Approaches (Pathway Figure Optical Character Recognition, ))
GRB2 (PMC2212277__F6; Model to illustrate how SHP-2 regulates coupling of the TCR to the Ras/MAPK pathway (Pathway Figure Optical Character Recognition, ))
CCND3, EGF, EP300, FBXW7, KDM5A, MYC (PMC10970066__F1; Major components and auxiliary factors of the Notch signaling pathway (modified from ) (Pathway Figure Optical Character Recognition, ))
IRAK4, MYD88, TOLLIP, TRAF6 (PMC1190355__F8; A model of IRAK1c regulation of inflammation (Pathway Figure Optical Character Recognition, ))
MC1R, MITF, MSRA (PMC11002443__F6; Putrescine Upregulates Melanogenesis Through Modulation of MITF Transcription Factor in B16F1 Mouse Melanoma Cells (Pathway Figure Optical Character Recognition, ))
CXCR4, HOXB4, MSC, NANOG, POU5F1, SOX2 (PMC10478283__F8; Mechanism diagram (Pathway Figure Optical Character Recognition, ))
LEF1, SMAD3, SMAD4 (PMC26952__F7; Activation of specific target genes by TGFB and Wnt pathways (Pathway Figure Optical Character Recognition, ))
ICAM1, RELB, VCAM1 (PMC2864663__F5; Aging-related upregulation of NFKB signaling in VSMC (Pathway Figure Optical Character Recognition, ))
CD81, EDN1, LAMP2, VWF (PMC10379484__F2; Endothelin-1 in Health and Disease (Pathway Figure Optical Character Recognition, ))
CDH1, CDH2, PTEN, SP1, ZEB1 (PMC11019658__F3; Mechanisms by which DHM inhibits tumour cell invasion and metastasis (Pathway Figure Optical Character Recognition, ))
C5, CXCR4, GSK3B, TLR4 (PMC3077082__F3; Microbial manipulation of receptor crosstalk in innate immunity (Pathway Figure Optical Character Recognition, ))
CCNA2, CGAS, IRF3, IRF7, SAMHD1, TRAF6 (PMC10308132__F1; Targeting SAMHD1: To overcome multiple anti-cancer drugs resistance in hematological malignancies (Pathway Figure Optical Character Recognition, ))
CD44, DSPP, RUNX2 (PMC10968114__F6; TSG-6 Inhibits the NFKB Signaling Pathway and Promotes the Odontogenic Differentiation of Dental Pulp Stem Cells via CD44 in an Inflammatory Environment (Pathway Figure Optical Character Recognition, ))
